Organism: Caenorhabditis elegans
Source: Alliance of Genome Resources disease annotations
Evidence codes: IEA electronic annotation

Associated genes (1):
- tes-1 (uncharacterized protein): implicated via orthology, IEA based on TES (Hsa)

Disease: childhood acute lymphocytic leukemia
An acute lymphocytic leukemia occurring during childhood.
Identifier: DOID:0080144
Synonyms: childhood acute lymphoblastic leukemia; childhood ALL
Parent terms: is a childhood leukemia; is a acute lymphoblastic leukemia
